# neurotransmitter catabolic process

Organism: Homo sapiens
Source: Harmonizome dataset GO Biological Process Annotations 2015
Set type: biological process

The chemical reactions and pathways resulting in the breakdown of any of a group of substances that are released on excitation from the axon terminal of a presynaptic neuron of the central or peripheral nervous system and travel across the synaptic cleft to either excite or inhibit the target cell. (Gene Ontology, GO_0042135)

Genes (9):
- ABAT (4-aminobutyrate aminotransferase)
- ACHE (acetylcholinesterase (Yt blood group))
- ALDH5A1 (aldehyde dehydrogenase 5 family member A1)
- COLQ (collagen like tail subunit of asymmetric acetylcholinesterase)
- COMT (catechol-O-methyltransferase)
- LRTOMT (leucine rich transmembrane and O-methyltransferase domain containing)
- MAOA (monoamine oxidase A)
- NAALAD2 (N-acetylated alpha-linked acidic dipeptidase 2)
- PRIMA1 (proline rich membrane anchor 1)

Link: http://amigo.geneontology.org/amigo/term/GO:0042135
